positive regulation of nuclear-transcribed mRNA catabolic process deadenylation-dependent decay
Homo sapiens, miEAA, miRPathDB GO Biological process mature

microRNAs (35):
hsa-let-7b-5p hsa-miR-107 hsa-miR-1207-5p hsa-miR-125b-5p hsa-miR-1321 hsa-miR-152-3p hsa-miR-15a-5p hsa-miR-15b-5p hsa-miR-16-5p hsa-miR-17-3p hsa-miR-181a-5p hsa-miR-181b-5p hsa-miR-181c-5p hsa-miR-195-5p hsa-miR-21-5p hsa-miR-26a-5p hsa-miR-27a-3p hsa-miR-27b-3p hsa-miR-29a-3p hsa-miR-30a-5p hsa-miR-32-5p hsa-miR-34c-5p hsa-miR-3619-3p hsa-miR-4509 hsa-miR-4739
hsa-miR-4756-5p hsa-miR-4776-5p hsa-miR-548at-5p hsa-miR-548e-5p hsa-miR-590-5p hsa-miR-605-3p hsa-miR-6804-5p hsa-miR-6820-5p hsa-miR-744-5p hsa-miR-92a-2-5p
